Organism: Homo sapiens
Source: GTRD 20.06 (part 1 of 7)
Method: at least one ChIP-seq meta-cluster of the factor in the promoter, -1000 to +100 bp from the transcription start site

Bound genes (18045):
7SK, A1BG, A1BG-AS1, A2M-AS1, A2ML1, AAAS, AACS, AACSP1, AADAT, AAK1, AAMDC, AAMP, AANAT, AAR2, AARD, AARS1, AARS2, AARSD1, AASDH, AASDHPPT, AASS, AATBC, AATF, ABALON, ABCA1,
ABCA11P, ABCA13, ABCA15P, ABCA17P, ABCA2, ABCA3, ABCA4, ABCA5, ABCA7, ABCA8, ABCB10, ABCB11, ABCB8, ABCB9, ABCC10, ABCC11, ABCC12, ABCC13, ABCC2, ABCC3, ABCC4, ABCC5, ABCC5-AS1, ABCC8, ABCD1,
ABCD3, ABCE1, ABCF2, ABCF3, ABCG4, ABCG5, ABCG8, ABHD10, ABHD11, ABHD12, ABHD12B, ABHD13, ABHD14A, ABHD14A-ACY1, ABHD14B, ABHD15, ABHD16A, ABHD17A, ABHD17B, ABHD17C, ABHD18, ABHD2, ABHD3, ABHD5, ABHD8,
ABI1, ABI2, ABITRAM, ABL1, ABL2, ABLIM1, ABLIM2, ABLIM3, ABR, ABRACL, ABRAXAS1, ABT1, ABTB1, ABTB2, ABTB3, AC000067.1, AC000068.2, AC000068.3, AC001226.1, AC002310.2, AC002456.1, AC002470.1, AC002472.1, AC003009.1, AC003084.1,
AC003092.1, AC003102.1, AC003982.1, AC004052.1, AC004160.1, AC004233.2, AC004233.3, AC004241.4, AC004263.1, AC004461.2, AC004466.2, AC004471.1, AC004471.2, AC004494.1, AC004522.3, AC004528.2, AC004542.1, AC004594.1, AC004597.1, AC004637.1, AC004691.1, AC004706.1, AC004771.3, AC004801.3, AC004803.1,
AC004825.2, AC004839.2, AC004854.2, AC004870.4, AC004877.1, AC004895.1, AC004973.1, AC005096.1, AC005224.1, AC005229.4, AC005253.1, AC005256.1, AC005280.1, AC005324.5, AC005329.3, AC005332.1, AC005332.4, AC005342.1, AC005342.2, AC005355.1, AC005392.1, AC005393.1, AC005486.1, AC005523.1, AC005546.1,
AC005597.1, AC005609.5, AC005614.1, AC005618.1, AC005618.3, AC005696.1, AC005726.2, AC005736.2, AC005779.1, AC005779.2, AC005785.1, AC005837.4, AC005841.1, AC005899.5, AC005972.1, AC005972.3, AC006026.3, AC006042.1, AC006058.3, AC006111.2, AC006115.1, AC006116.4, AC006148.1, AC006238.1, AC006372.2,
AC006435.3, AC006441.3, AC006449.2, AC006449.6, AC006450.2, AC006460.1, AC006504.7, AC006547.2, AC006581.1, AC006960.2, AC006974.2, AC007029.1, AC007036.1, AC007036.3, AC007179.1, AC007193.2, AC007250.1, AC007378.1, AC007384.1, AC007405.2, AC007448.3, AC007496.1, AC007563.2, AC007637.1, AC007656.2,
AC007663.4, AC007686.3, AC007728.3, AC007834.1, AC007881.3, AC007907.1, AC007950.2, AC008060.4, AC008063.2, AC008083.2, AC008121.3, AC008280.3, AC008403.3, AC008406.3, AC008438.2, AC008443.4, AC008543.5, AC008569.1, AC008569.2, AC008572.1, AC008608.2, AC008622.2, AC008635.1, AC008641.1, AC008655.1,
AC008667.1, AC008667.3, AC008667.4, AC008686.1, AC008735.2, AC008738.1, AC008738.3, AC008760.2, AC008763.1, AC008764.6, AC008869.1, AC008871.1, AC008875.1, AC008897.2, AC009041.1, AC009054.1, AC009061.1, AC009093.6, AC009107.1, AC009133.2, AC009133.4, AC009134.1, AC009139.2, AC009163.7, AC009229.1,
AC009269.4, AC009269.5, AC009309.1, AC009336.1, AC009495.3, AC009509.2, AC009511.2, AC009542.1, AC009570.1, AC009720.1, AC009743.1, AC009779.5, AC009806.1, AC009812.1, AC009831.1, AC009961.1, AC010139.1, AC010163.1, AC010185.1, AC010198.1, AC010201.1, AC010201.2, AC010223.1, AC010247.2, AC010300.1,
AC010319.3, AC010319.5, AC010320.1, AC010336.1, AC010487.3, AC010511.1, AC010547.2, AC010618.2, AC010632.1, AC010654.1, AC010735.2, AC010761.5, AC010761.6, AC010776.3, AC010894.3, AC010913.1, AC010969.1, AC010969.2, AC010973.2, AC010997.3, AC010997.5, AC011005.4, AC011374.1, AC011455.1, AC011462.2,
AC011462.4, AC011466.1, AC011466.3, AC011473.1, AC011474.2, AC011479.2, AC011479.3, AC011484.1, AC011491.2, AC011495.3, AC011498.3, AC011511.3, AC011518.1, AC011595.2, AC011815.1, AC011815.2, AC011899.3, AC011939.3, AC012150.1, AC012157.2, AC012313.7, AC012313.9, AC012358.3, AC012360.2, AC012368.1,
AC012409.1, AC012442.1, AC012485.1, AC012508.1, AC012508.2, AC012510.1, AC012511.1, AC012560.1, AC012564.1, AC012588.1, AC012615.1, AC012615.5, AC012676.1, AC013286.1, AC013394.1, AC013436.1, AC013472.2, AC013472.3, AC013480.1, AC013549.4, AC013553.3, AC013553.4, AC013564.1, AC013565.3, AC013731.1,
AC013762.1, AC015468.3, AC015631.1, AC015722.2, AC015795.1, AC015802.5, AC015813.1, AC015813.4, AC015849.2, AC015871.4, AC015878.2, AC015912.1, AC015912.3, AC015923.1, AC016027.1, AC016257.1, AC016405.2, AC016556.1, AC016590.1, AC016700.3, AC016735.1, AC016737.2, AC016751.1, AC016831.1, AC016876.3,
AC017053.1, AC017083.1, AC017100.1, AC017104.3, AC017116.1, AC018358.1, AC018450.2, AC018521.3, AC018521.4, AC018552.2, AC018553.2, AC018558.1, AC018653.1, AC018653.3, AC018695.4, AC018695.6, AC018697.1, AC018730.1, AC018761.2, AC018761.3, AC018766.1, AC018926.2, AC019080.5, AC019131.1, AC019254.1,
AC019349.1, AC020558.2, AC020612.3, AC020656.1, AC020658.4, AC020659.2, AC020765.2, AC020891.1, AC020900.1, AC020908.3, AC020913.1, AC020914.1, AC020928.2, AC020934.2, AC021016.3, AC021351.1, AC021491.3, AC021491.4, AC021549.1, AC021733.2, AC021818.1, AC022007.1, AC022098.2, AC022113.1, AC022148.1,
AC022154.1, AC022167.2, AC022201.2, AC022211.1, AC022364.1, AC022392.1, AC022395.1, AC022447.3, AC022509.4, AC022558.2, AC022613.2, AC022726.2, AC022762.2, AC022784.3, AC022893.1, AC022903.1, AC022915.3, AC022916.1, AC023034.2, AC023078.1, AC023137.1, AC023158.2, AC023300.1, AC023310.4, AC023347.1,
AC023389.1, AC023669.1, AC023794.5, AC023794.6, AC023908.1, AC024257.1, AC024267.6, AC024575.1, AC024614.1, AC024614.4, AC024651.2, AC025048.1, AC025165.4, AC025165.5, AC025183.3, AC025187.1, AC025262.1, AC025284.1, AC025287.2, AC025475.1, AC025580.3, AC025752.1, AC025754.1, AC025766.1, AC026124.2,
AC026191.1, AC026202.3, AC026355.2, AC026469.1, AC026471.1, AC026583.1, AC026688.2, AC026770.1, AC026782.1, AC027031.2, AC027088.1, AC027279.2, AC027287.2, AC027307.1, AC027307.3, AC027315.1, AC027449.1, AC027644.3, AC027682.5, AC027801.3, AC034102.3, AC034102.6, AC034187.1, AC034206.1, AC034226.1,
AC034234.1, AC035139.1, AC040914.1, AC040934.1, AC044839.3, AC044849.1, AC048341.2, AC051619.7, AC051649.1, AC053503.5, AC055811.3, AC058791.1, AC061961.1, AC063919.1, AC063976.1, AC064799.2, AC064801.1, AC064807.3, AC064836.3, AC067750.1, AC067817.1, AC067852.3, AC067930.1, AC068014.1, AC068134.2,
AC068205.2, AC068234.3, AC068722.2, AC068724.1, AC068790.6, AC068831.6, AC068880.3, AC069023.1, AC069079.1, AC069148.1, AC069185.1, AC069213.1, AC073133.2, AC073263.1, AC073263.2, AC073314.1, AC073316.1, AC073389.1, AC073508.3, AC073896.4, AC074032.1, AC074050.2, AC074194.1, AC074212.1, AC074254.1,
AC074286.1, AC078802.1, AC078814.1, AC078846.1, AC078850.2, AC079031.2, AC079070.1, AC079098.1, AC079174.1, AC079305.1, AC079305.3, AC079313.2, AC079336.1, AC079447.1, AC079766.1, AC079834.2, AC079896.1, AC080013.5, AC080038.2, AC080078.1, AC082651.4, AC083843.2, AC083862.2, AC083880.1, AC084018.2,
AC084082.1, AC084116.1, AC084125.4, AC084346.1, AC084756.1, AC084819.1, AC084824.3, AC087164.1, AC087190.3, AC087273.1, AC087379.2, AC087392.5, AC087477.5, AC087500.2, AC087521.3, AC087588.2, AC087623.1, AC087623.2, AC087741.1, AC087752.3, AC087885.1, AC090049.1, AC090116.1, AC090246.1, AC090286.1,
AC090360.1, AC090409.1, AC090527.3, AC090607.5, AC090617.1, AC090826.2, AC090844.2, AC090971.1, AC090993.1, AC091045.1, AC091053.2, AC091062.1, AC091133.3, AC091151.1, AC091212.1, AC091271.1, AC091564.2, AC091564.5, AC091564.6, AC091705.1, AC091736.1, AC091769.2, AC091946.1, AC091965.1, AC092120.1,
AC092143.2, AC092162.2, AC092168.1, AC092171.4, AC092295.1, AC092325.1, AC092376.1, AC092422.1, AC092431.1, AC092535.4, AC092634.4, AC092675.2, AC092720.1, AC092802.3, AC092803.1, AC092811.1, AC092868.2, AC092944.1, AC093074.1, AC093249.2, AC093424.1, AC093458.1, AC093459.1, AC093503.1, AC093620.1,
AC093702.1, AC093788.1, AC093821.1, AC093871.1, AC093904.1, AC095057.3, AC096649.1, AC096677.2, AC096947.1, AC097358.2, AC097381.3, AC098587.1, AC098679.1, AC098850.2, AC098934.4, AC099063.1, AC099066.1, AC099343.2, AC099508.1, AC099518.6, AC099524.1, AC099676.1, AC099677.4, AC099753.1, AC099811.5,
AC100778.3, AC100788.1, AC100791.1, AC100793.2, AC100844.1, AC103809.1, AC103858.2, AC103925.1, AC103952.1, AC104123.1, AC104151.1, AC104184.1, AC104187.1, AC104472.1, AC104532.2, AC104564.2, AC104564.3, AC104564.4, AC104662.2, AC104964.2, AC104985.1, AC105020.6, AC105137.2, AC105275.1, AC105390.1,
AC105398.1, AC105415.1, AC105935.1, AC106028.4, AC106028.5, AC106730.1, AC106785.2, AC106789.1, AC106799.1, AC106874.1, AC107373.2, AC108067.1, AC108134.2, AC108134.3, AC108142.1, AC108206.1, AC108449.1, AC108472.1, AC108693.2, AC108727.1, AC108868.1, AC109479.3, AC110285.5, AC110491.1, AC110760.1,
AC110769.2, AC112176.1, AC112187.3, AC112219.2, AC112220.2, AC112236.2, AC112721.2, AC112907.3, AC113189.1, AC113331.1, AC114271.1, AC114488.3, AC114489.1, AC114501.3, AC114781.2, AC114803.1, AC114877.1, AC114956.1, AC114956.3, AC115102.1, AC116021.1, AC116351.2, AC116913.1, AC117383.1, AC117500.3,
AC118553.1, AC118658.1, AC118754.2, AC118755.1, AC121338.2, AC121761.2, AC122683.1, AC122719.2, AC123595.2, AC123912.4, AC124067.2, AC124276.1, AC124283.1, AC125257.2, AC125494.1, AC126175.2, AC126177.3, AC126696.1, AC126763.1, AC127002.2, AC127024.2, AC127024.4, AC127496.3, AC127496.4, AC127496.5,
AC128709.1, AC130343.2, AC130371.1, AC130456.1, AC131212.1, AC131956.1, AC132872.1, AC132872.2, AC133550.3, AC133552.5, AC133919.1, AC134312.4, AC134349.1, AC134682.1, AC134772.1, AC135048.2, AC135048.3, AC135050.3, AC135050.4, AC135178.4, AC136443.3, AC136475.4, AC136475.5, AC136475.7, AC136628.1,
AC137590.2, AC137630.2, AC137630.3, AC137936.1, AC138207.1, AC138207.4, AC139149.1, AC139493.2, AC139795.2, AC139887.1, AC142472.1, AC144831.1, AC144836.1, AC145207.1, AC145285.3, AC145285.6, AC145423.3, AC147067.2, AC211433.2, AC231533.1, AC233702.5, AC233702.7, AC233976.1, AC233992.1, AC233992.3,
AC241644.1, AC242426.2, AC242426.3, AC242842.1, AC243547.2, AC243773.1, AC243829.1, AC243830.2, AC244100.2, AC244453.2, AC244502.3, AC245014.1, AC245052.1, AC245088.2, AC245140.2, AC245452.5, AC246785.3, AC254629.1, AC254633.1, ACAA1, ACACA, ACACB, ACAD10, ACAD11, ACAD8,
ACAD9, ACADL, ACADM, ACADVL, ACAN, ACAP1, ACAP2, ACAP3, ACAT1, ACAT2, ACBD3, ACBD4, ACBD5, ACBD7, ACCS, ACD, ACE, ACER3, ACHE, ACIN1, ACKR2, ACLY, ACO1, ACO2, ACOT11,
ACOT13, ACOT7, ACOT9, ACOX1, ACOX2, ACOX3, ACOXL, ACP1, ACP2, ACP3, ACP5, ACR, ACRBP, ACSBG1, ACSF2, ACSF3, ACSL1, ACSL4, ACSL5, ACSL6, ACSM2B, ACSM3, ACSS1, ACSS2, ACSS3,
ACTA2-AS1, ACTB, ACTBP14, ACTG1, ACTG1P25, ACTG2, ACTL6A, ACTL6B, ACTMAP, ACTN1, ACTN2, ACTN3, ACTR10, ACTR1A, ACTR1B, ACTR2, ACTR3, ACTR3B, ACTR3C, ACTR5, ACTR6, ACTR8, ACVR1, ACVR1B, ACVR1C,
ACVR2A, ACVR2B, ACVR2B-AS1, ACVRL1, ACY1, ACYP1, ACYP2, AD000671.3, AD001527.1, ADA, ADA2, ADAD1, ADAM10, ADAM11, ADAM15, ADAM18, ADAM19, ADAM22, ADAM28, ADAM32, ADAM5, ADAM9, ADAMDEC1, ADAMTS1, ADAMTS10,
ADAMTS13, ADAMTS14, ADAMTS15, ADAMTS16, ADAMTS16-DT, ADAMTS17, ADAMTS18, ADAMTS19, ADAMTS2, ADAMTS3, ADAMTS4, ADAMTS5, ADAMTS6, ADAMTS7, ADAMTS9, ADAMTSL1, ADAMTSL4, ADAMTSL5, ADAP1, ADAP2, ADAR, ADARB1, ADARB2, ADAT1, ADAT2,
ADCK1, ADCK5, ADCY10, ADCY10P1, ADCY2, ADCY3, ADCY4, ADCY5, ADCY6, ADCY9, ADCYAP1, ADD1, ADD2, ADD3-AS1, ADGB, ADGB-DT, ADGRA1, ADGRA2, ADGRA3, ADGRA3P1, ADGRB1, ADGRB2, ADGRB3, ADGRD1, ADGRD2,
ADGRE2, ADGRE3, ADGRE5, ADGRF3, ADGRF5, ADGRG1, ADGRG3, ADGRG6, ADGRL1-AS1, ADGRL2, ADGRL3, ADGRV1, ADH5, ADH5P2, ADHFE1, ADI1, ADIPOQ, ADIPOR1, ADIPOR2, ADISSP, ADM, ADM2, ADNP, ADNP-AS1, ADORA1,
ADORA2A, ADORA3, ADPGK, ADPGK-AS1, ADPRH, ADPRHL1, ADPRS, ADRA1A, ADRA1B, ADRA1D, ADRA2A, ADRA2B, ADRA2C, ADRM1, ADSL, ADSS1, ADSS2, ADTRP, AEBP2, AEN, AF111167.1, AF129075.2, AF129408.1, AF131216.4, AF213884.3,
AFAP1, AFDN, AFF1, AFF3, AFF4, AFF4-DT, AFG1L, AFG2A, AFG2B, AFG3L1P, AFG3L2, AFMID, AFTPH, AGAP1, AGAP3, AGBL1, AGBL2, AGBL3, AGBL4, AGBL5, AGBL5-AS1, AGER, AGFG1, AGFG2, AGGF1,
AGGF1P6, AGGF1P9, AGK, AGK-DT, AGL, AGO1, AGO3, AGO4, AGPAT2, AGPAT3, AGPAT4, AGPAT4-IT1, AGPAT5, AGPS, AGPS-DT, AGRN, AGTPBP1, AGTR1, AGTRAP, AHCTF1, AHCYL1, AHCYL2, AHDC1, AHI1, AHI1-DT,
AHNAK, AHRR, AHSA1, AHSA2P, AIDA, AIF1, AIF1L, AIFM1, AIFM3, AIG1, AIG1P1, AIMP1, AIMP2, AIRIM, AJ009632.2, AJ239328.1, AJUBA, AK1, AK2, AK4, AK5, AK6, AK9, AKAIN1, AKAP1,
AKAP1-DT, AKAP10, AKAP12, AKAP13, AKAP14, AKAP17A, AKAP19, AKAP2, AKAP4, AKAP7, AKAP8, AKAP8L, AKAP9, AKIP1, AKIRIN2, AKNA, AKNAD1, AKR1A1, AKR1B1P1, AKR1D1, AKR7A2, AKR7L, AKT1S1, AKT2, AKT3,
AKT3-IT1, AKTIP, AL008635.1, AL008718.2, AL008721.2, AL008733.1, AL009181.1, AL020996.1, AL020997.2, AL021368.2, AL021707.3, AL021707.5, AL021878.2, AL022067.1, AL022157.1, AL022310.1, AL022311.1, AL022313.2, AL022328.1, AL022334.2, AL022724.2, AL023693.1, AL023803.3, AL023806.1, AL023881.1,
AL031275.1, AL031283.3, AL031428.1, AL031432.3, AL031665.2, AL031667.3, AL031705.1, AL031710.2, AL031733.2, AL031772.1, AL031848.1, AL033384.2, AL033528.2, AL034428.1, AL034548.1, AL035250.2, AL035420.3, AL035691.1, AL035701.1, AL049597.2, AL049651.2, AL049780.2, AL049796.1, AL049840.3, AL049840.4,
AL049840.5, AL050338.1, AL050343.2, AL050403.2, AL080276.2, AL109659.2, AL109811.4, AL109914.1, AL109976.1, AL117190.2, AL117328.2, AL118508.2, AL118558.3, AL121578.3, AL121612.1, AL121761.1, AL121772.3, AL121790.2, AL121985.1, AL121988.1, AL121992.3, AL132657.2, AL132801.1, AL132857.1, AL133215.1,
AL133240.1, AL133268.2, AL133297.1, AL133342.1, AL133346.1, AL133355.1, AL133396.2, AL133457.1, AL133481.3, AL133499.1, AL135960.1, AL136131.3, AL136146.2, AL136172.1, AL136295.7, AL136301.1, AL136309.4, AL136361.1, AL136376.1, AL136964.1, AL136982.2, AL137060.3, AL137798.1, AL137802.2, AL137856.1,
AL138760.1, AL138762.1, AL138767.2, AL138831.1, AL138831.2, AL138900.2, AL138916.2, AL138918.1, AL138921.2, AL138995.1, AL139035.1, AL139099.1, AL139099.4, AL139246.4, AL139280.1, AL139288.1, AL139316.1, AL139412.1, AL139807.1, AL157371.1, AL157392.3, AL157400.3, AL157414.2, AL157813.1, AL157904.1,
AL157938.2, AL158055.1, AL158151.3, AL158152.2, AL158207.2, AL158211.3, AL158835.2, AL160291.1, AL160313.1, AL160408.2, AL160408.4, AL160411.1, AL161729.2, AL161756.1, AL161937.1, AL162171.1, AL162231.2, AL162431.1, AL162591.2, AL162595.2, AL162724.1, AL353052.2, AL353581.1, AL353593.1, AL353597.1,
AL353708.1, AL353732.1, AL353771.1, AL353801.3, AL353803.2, AL353804.2, AL353813.1, AL354794.1, AL354811.1, AL354836.1, AL354861.2, AL354984.2, AL355001.1, AL355001.2, AL355075.3, AL355297.2, AL355306.2, AL355310.3, AL355472.2, AL355482.1, AL355490.2, AL355526.1, AL355803.1, AL355810.1, AL355870.1,
AL356019.1, AL356289.1, AL356309.1, AL356441.1, AL356488.2, AL356740.1, AL356859.1, AL357033.3, AL357054.3, AL357078.1, AL357127.1, AL357140.2, AL357314.1, AL358115.1, AL358335.2, AL358393.1, AL358394.1, AL358472.4, AL358781.1, AL358933.1, AL359258.2, AL359636.1, AL359711.2, AL359764.1, AL359771.1,
AL359878.1, AL359915.1, AL360012.1, AL360181.1, AL360181.4, AL365181.3, AL390066.1, AL390195.1, AL390816.2, AL390860.1, AL391262.1, AL391422.3, AL391497.1, AL391869.1, AL392046.1, AL441943.2, AL445183.1, AL445228.1, AL445248.1, AL445490.1, AL445685.1, AL450263.1, AL450313.1, AL450344.1, AL450344.3,
AL450468.2, AL450990.1, AL450992.1, AL451085.1, AL512366.1, AL512380.2, AL512444.1, AL512506.1, AL512643.1, AL513165.1, AL513211.1, AL513285.1, AL513304.1, AL513320.1, AL513327.1, AL513327.3, AL513523.4, AL583722.3, AL583810.2, AL583839.1, AL583859.1, AL589843.1, AL590438.1, AL590440.1, AL590648.2,
AL590666.3, AL590705.1, AL590730.1, AL590867.1, AL591030.1, AL591845.1, AL592071.1, AL592114.3, AL592166.1, AL592295.4, AL592309.2, AL592431.1, AL592431.2, AL592494.2, AL596087.3, AL596247.1, AL606468.1, AL606537.1, AL606970.1, AL611929.1, AL627171.1, AL645608.1, AL645608.2, AL645608.7, AL645608.8,
AL645924.1, AL645939.4, AL645941.1, AL662844.3, AL669970.2, AL672277.1, AL683887.1, AL691403.2, AL691432.2, AL731555.1, AL731577.1, AL731577.2, AL732314.4, AL732314.6, AL732437.1, AL928654.2, AL929236.1, ALAD, ALAS1, ALB, ALCAM, ALDH18A1, ALDH1A1, ALDH1A2, ALDH1A3,
ALDH1B1, ALDH1L1, ALDH3A1, ALDH3A2, ALDH3B1, ALDH5A1, ALDH7A1, ALDH9A1, ALDOA, ALDOC, ALG1, ALG10B, ALG11, ALG13, ALG14, ALG1L9P, ALG2, ALG3, ALG5, ALG6, ALG8, ALG9, ALK, ALKBH2, ALKBH3,
ALKBH3-AS1, ALKBH4, ALKBH6, ALKBH7, ALKBH8, ALMS1, ALMS1P1, ALOX12B, ALOX5, ALOXE3, ALPK1, ALPK2, ALPK3, ALS2, ALS2CL, ALX3, ALX4, ALYREF, AMBRA1, AMD1, AMDHD1, AMDHD2, AMFR, AMH, AMHR2,
AMIGO2, AMMECR1, AMN, AMN1, AMOTL1, AMOTL2, AMPD2, AMPD3, AMPH, AMT, AMY2B, AMZ2, AMZ2P1, AMZ2P2, ANAPC10, ANAPC11, ANAPC13, ANAPC15, ANAPC16, ANAPC2, ANAPC4, ANAPC5, ANAPC7, ANG, ANGEL1,
ANGEL2, ANGPTL2, ANGPTL4, ANGPTL6, ANGPTL7, ANGPTL8, ANK1, ANK2, ANK3, ANKAR, ANKDD1A, ANKFN1, ANKFY1, ANKH, ANKHD1, ANKHD1-DT, ANKHD1-EIF4EBP3, ANKIB1, ANKLE1, ANKLE2, ANKMY2, ANKRA2, ANKRD1, ANKRD10, ANKRD11,
ANKRD11-AS2, ANKRD12, ANKRD13A, ANKRD13B, ANKRD13C, ANKRD13C-DT, ANKRD13D, ANKRD16, ANKRD17, ANKRD17-DT, ANKRD18B, ANKRD19P, ANKRD2, ANKRD20A11P, ANKRD20A5P, ANKRD20A8P, ANKRD23, ANKRD24, ANKRD26, ANKRD27, ANKRD28, ANKRD31, ANKRD33B, ANKRD34A, ANKRD34B,
ANKRD34C-AS1, ANKRD35, ANKRD36, ANKRD36B, ANKRD36BP2, ANKRD36C, ANKRD37, ANKRD39, ANKRD40, ANKRD42, ANKRD42-DT, ANKRD44, ANKRD46, ANKRD49, ANKRD50, ANKRD52, ANKRD54, ANKRD55, ANKRD6, ANKRD62, ANKRD63, ANKRD7, ANKS1B, ANKS3, ANKS6,
ANLN, ANO10, ANO2, ANO3, ANO6, ANO7, ANO8, ANO9, ANP32A, ANP32AP1, ANP32B, ANP32E, ANPEP, ANTXR1, ANTXR2, ANTXRL, ANXA11, ANXA2R, ANXA4, ANXA6, ANXA7, ANXA9, AOAH, AOAH-IT1, AOC1,
AOC3, AOPEP, AOX1, AOX2P, AP000240.1, AP000317.1, AP000347.2, AP000350.5, AP000472.1, AP000547.3, AP000553.2, AP000692.2, AP000757.2, AP000808.1, AP000821.1, AP000879.2, AP000892.1, AP000894.4, AP000907.2, AP000915.2, AP000936.1, AP000944.1, AP001029.1, AP001062.2, AP001107.3,
AP001107.5, AP001160.2, AP001160.3, AP001178.1, AP001189.3, AP001267.1, AP001267.2, AP001267.4, AP001269.4, AP001363.2, AP001412.1, AP001429.1, AP001432.1, AP001437.1, AP001453.2, AP001469.1, AP001469.3, AP001619.1, AP001628.1, AP001628.2, AP001775.2, AP001922.6, AP001970.1, AP001972.4, AP002433.1,
AP002478.2, AP002807.1, AP002993.1, AP003068.1, AP003100.1, AP003119.3, AP003174.1, AP003306.2, AP003355.2, AP003392.4, AP003393.1, AP003419.3, AP003555.1, AP003680.1, AP003717.1, AP004609.3, AP005137.2, AP005202.1, AP005329.3, AP005432.2, AP006219.1, AP006248.4, AP006547.1, AP006621.1, AP006621.4,
AP006623.1, AP1AR, AP1G1, AP1G2, AP1M1, AP1S1, AP1S3, AP2A1, AP2A2, AP2B1, AP2B1P1, AP2M1, AP2S1, AP3B1, AP3B2, AP3D1, AP3M1, AP3M2, AP3S1, AP3S2, AP4B1, AP4B1-AS1, AP4E1, AP4M1, AP4S1,
AP5M1, AP5S1, AP5Z1, APAF1, APBA2, APBA3, APBB1, APBB2, APBB3, APC2, APCDD1, APCS, APEH, APELA, APEX1, APEX2, APH1A, APH1B, API5, APLN, APLNR, APLP1, APLP2, APMAP, APOBEC3B,
APOBEC3C, APOBEC3D, APOBEC3G, APOBEC3H, APOC1, APOC1P1, APOE, APOL3, APOLTP, APOM, APOO, APOOL, APP, APP-DT, APPBP2, APPL2, APTR, APTX, AQP1, AQP2, AQP4, AQP4-AS1, AQP5, AQP5-AS1, AQP7,
AQP8, AQR, ARAP1, ARAP2, ARAP3, ARB2A, ARC, AREL1, ARF1, ARF3, ARF5, ARFGAP1, ARFGAP2, ARFGAP3, ARFGEF1, ARFGEF1-DT, ARFGEF2, ARFGEF3, ARFIP1, ARFIP2, ARFRP1, ARG2, ARHGAP1, ARHGAP10, ARHGAP12,
ARHGAP17, ARHGAP18, ARHGAP21, ARHGAP22, ARHGAP24, ARHGAP26, ARHGAP27, ARHGAP28, ARHGAP29-AS1, ARHGAP31, ARHGAP31-AS1, ARHGAP33, ARHGAP39, ARHGAP4, ARHGAP40, ARHGAP42, ARHGAP42-AS1, ARHGAP44, ARHGAP45, ARHGAP5, ARHGAP6, ARHGDIA, ARHGEF1, ARHGEF10, ARHGEF10L,
ARHGEF11, ARHGEF12, ARHGEF16, ARHGEF17, ARHGEF17-AS1, ARHGEF19, ARHGEF2, ARHGEF2-AS2, ARHGEF25, ARHGEF3, ARHGEF33, ARHGEF37, ARHGEF38, ARHGEF39, ARHGEF4, ARHGEF4-AS1, ARHGEF6, ARHGEF7, ARHGEF9, ARID1A, ARID1B, ARID2, ARID3A, ARID3B, ARID4A,
ARID4B, ARID5A, ARID5B, ARIH1, ARIH2, ARK2C, ARL1, ARL10, ARL13B, ARL14EP, ARL16, ARL2BP, ARL2BPP6, ARL4A, ARL4D, ARL5A, ARL5B, ARL6, ARL6IP1, ARL6IP6, ARL8A, ARL8B, ARLN, ARMC1, ARMC10,
ARMC2, ARMC3, ARMC5, ARMC6, ARMC8, ARMC9, ARMCX2, ARMCX3, ARMCX4, ARMH3, ARMH4, ARNT2, ARNT2-AS3, ARNT2-DT, ARPC1A, ARPC1B, ARPC2, ARPC3, ARPC4, ARPC4-TTLL3, ARPC5, ARPC5L, ARPP19, ARPP21, ARRB1,
ARRB2, ARRDC1, ARRDC1-AS1, ARRDC2, ARRDC3, ARRDC3-AS1, ARSB, ARSG, ARSI, ARSK, ART5, ARTN, ARVCF, ASAH1, ASAH2B, ASAP1, ASAP2, ASAP3, ASB1, ASB13, ASB16, ASB16-AS1, ASB6, ASB8, ASCC1,
ASCC2, ASCC3, ASCL1, ASCL5, ASF1A, ASF1B, ASGR1, ASH1L, ASH2L, ASIC1, ASIC3, ASIC4, ASL, ASNS, ASNSD1, ASPH, ASPHD1, ASPSCR1, ASRGL1, ASS1, ASS1P3, ASS1P7, ASTE1, ASTN2, ASXL1,
ASXL2, ASXL3, ASZ1, ATAD1, ATAD2, ATAD3A, ATAD3B, ATAT1, ATE1, ATF1, ATF2, ATF3, ATF5, ATF6, ATF6-DT, ATF6B, ATF7, ATF7-AS1, ATF7-NPFF, ATF7IP, ATF7IP2, ATG10, ATG12, ATG14, ATG16L1,
ATG16L2, ATG2A, ATG2B, ATG3, ATG4B, ATG4C, ATG5, ATG7, ATG9A, ATG9B, ATIC, ATL1, ATL2, ATL3, ATM, ATMIN, ATN1, ATOH8, ATOSA, ATOSB, ATOX1, ATP10B, ATP10D, ATP11A, ATP11B,
ATP13A1, ATP13A2, ATP13A3, ATP13A4, ATP1A1, ATP1A1-AS1, ATP1A3, ATP1A4, ATP1B1, ATP1B2, ATP1B3, ATP23, ATP2A1, ATP2A1-AS1, ATP2A2, ATP2A3, ATP2B1, ATP2B1-AS1, ATP2B3, ATP2B4, ATP2C1, ATP2C2, ATP4A, ATP5F1A, ATP5F1B,
ATP5F1D, ATP5F1E, ATP5IF1, ATP5MC1, ATP5MC2, ATP5MC3, ATP5ME, ATP5MF, ATP5MF-PTCD1, ATP5MG, ATP5MJ, ATP5MK, ATP5PB, ATP5PBP1, ATP5PD, ATP5PF, ATP5PO, ATP6AP1, ATP6AP1-DT, ATP6V0A1, ATP6V0A2, ATP6V0A4, ATP6V0B, ATP6V0C, ATP6V0CP3,
ATP6V0E1, ATP6V0E2, ATP6V0E2-AS1, ATP6V1A, ATP6V1B1, ATP6V1B1-AS1, ATP6V1B2, ATP6V1C1, ATP6V1C2, ATP6V1D, ATP6V1E1, ATP6V1E2, ATP6V1F, ATP6V1G1, ATP6V1G2, ATP6V1G2-DDX39B, ATP6V1H, ATP7B, ATP8A1, ATP8A2, ATP8B1-AS1, ATP8B2, ATP8B3, ATP8B4, ATP9A,
ATP9B, ATPAF1, ATPAF2, ATPSCKMT, ATR, ATRAID, ATRN, ATRNL1, ATRX, ATXN1, ATXN10, ATXN2, ATXN2L, ATXN3, ATXN7, ATXN7L1, ATXN7L2, ATXN7L3, AUH, AUNIP, AUP1, AURKA, AURKAIP1, AURKB, AURKC,
AUTS2, AVIL, AVPI1, AVPR1A, AVPR1B, AVPR1B-DT, AWAT2, AXDND1, AXIN1, AXIN2, AXL, AZGP1, AZGP1P1, AZI2, AZIN1, AZIN2, B2M, B3GALNT1, B3GALNT2, B3GALT1-AS1, B3GALT4, B3GALT5, B3GALT5-AS1, B3GALT9, B3GAT2,
B3GAT3, B3GLCT, B3GNT2, B3GNT4, B3GNT5, B3GNT8, B3GNT9, B3GNTL1P1, B4GALNT1, B4GALNT3, B4GALNT4, B4GALT1, B4GALT1-AS1, B4GALT2, B4GALT3, B4GALT4, B4GALT6, B4GALT7, B4GAT1, B4GAT1-DT, B9D1, B9D2, BAALC, BABAM1, BABAM2,
BACC1, BACE1, BAD, BAG3, BAG4, BAG5, BAG6, BAHCC1, BAIAP2, BAIAP2-DT, BAIAP2L1, BAIAP2L2, BAIAP3, BAK1, BALR6, BANF1, BANK1, BANP, BARD1, BARHL1, BARHL2, BASP1, BATF2, BATF3, BAX,
BAZ1A, BAZ1A-AS1, BAZ1B, BAZ2A, BAZ2B, BBC3, BBIP1, BBLN, BBOF1, BBS1, BBS10, BBS12, BBS2, BBS4, BBS5, BBS7-DT, BBS9, BBX, BCAM, BCAN, BCAP29, BCAP31, BCAR1, BCAR3, BCAS1,
BCAS3, BCAS4, BCAT1, BCAT2, BCCIP, BCDIN3D-AS1, BCKDHA, BCKDHB, BCKDK, BCL10, BCL11A, BCL11B, BCL2L1, BCL2L11, BCL2L12, BCL2L13, BCL2L2, BCL2L2-PABPN1, BCL3, BCL6, BCL7B, BCL7C, BCL9, BCL9L, BCLAF1,
BCOR, BCORL1, BCR, BCRP2, BCRP8, BCS1L, BCYRN1, BDH1, BDKRB1, BDKRB2, BDNF, BDNF-AS, BDP1, BEAN1, BEAN1-AS1, BECN1, BEGAIN, BEND3, BEND3P2, BEND4, BEND7, BEST1, BEST2, BEST3, BET1,
BEX1, BEX3, BFAR, BFSP1, BHLHE40, BHLHE40-AS1, BHLHE41, BHMT, BHMT2, BICC1, BICD1, BICD1P1, BICDL1, BICDL2, BICRA, BICRA-AS2, BIK, BIN1, BIRC2, BIRC3, BIRC5, BIRC7, BISPR, BIVM, BKGD,
BLACAT1, BLCAP, BLM, BLMH, BLOC1S1, BLOC1S3, BLOC1S5, BLOC1S5-TXNDC5, BLOC1S6, BLTP1, BLTP2, BLTP3A, BLTP3B, BLTP3B-DT, BLVRA, BLVRB, BMAL2, BMF, BMI1, BMP1, BMP2K, BMP2K-DT, BMP2KL, BMP4, BMP6,
BMP7, BMPER, BMPR1A, BMPR1B, BMPR2, BMS1, BMS1P4, BMS1P4-AGAP5, BNIP3, BNIP3L, BNIP3P42, BOC, BOD1, BOD1L1, BOLA1, BOLA2P3, BOLA3, BOLA3-DT, BOLL, BOP1, BORA, BORCS5, BORCS7, BORCS8, BPGM,
BPHL, BPIFB3, BPNT1, BPTF, BRAF, BRAP, BRAT1, BRCA1, BRCC3, BRD10, BRD2, BRD3, BRD3OS, BRD4, BRD7, BRD8, BRD9, BRD9P1, BRDT, BRF1, BRF2, BRI3, BRI3BP, BRICD5, BRINP2,
BRINP3, BRINP3-DT, BRIX1, BRK1, BRMS1, BRPF1, BRPF3, BRSK1, BRSK2, BRWD1, BRWD3, BSCL2, BSDC1, BSG, BSND, BSPH1, BST1, BST2, BSX, BTAF1, BTBD1, BTBD10, BTBD18, BTBD19, BTBD2,
BTBD3, BTBD6, BTBD9, BTC, BTF3, BTF3L4, BTG1, BTG2-DT, BTG3, BTG4, BTK, BTN1A1, BTN2A1, BTN2A3P, BTN3A3, BTNL12P, BTNL9, BTRC, BUB1, BUB1B, BUB3, BUD13, BUD13-DT, BUD23, BUD31,
BX322234.2, BX322559.1, BX323046.1, BX470209.2, BX546450.2, BX640515.1, BYSL, BZW1, BZW1-AS1, BZW2, C10orf53, C10orf67, C10orf88, C10orf88B, C10orf95, C10orf95-AS1, C11orf24, C11orf52, C11orf58, C11orf68, C11orf91, C11orf96, C12orf42, C12orf43, C12orf57,
C12orf60, C12orf76, C14orf119, C14orf132, C14orf39, C14orf93, C15orf40, C15orf61, C16orf46-AS1, C16orf95, C16orf95-DT, C17orf100, C17orf114, C17orf58, C17orf75, C18orf32, C18orf54, C19orf12, C19orf25, C19orf38, C19orf44, C19orf47, C19orf67, C19orf73, C19orf81,
C19orf84, C1D, C1GALT1C1, C1orf105, C1orf141, C1orf159, C1orf167, C1orf174, C1orf185, C1orf198, C1orf21, C1orf21-DT, C1orf210, C1orf220, C1orf226, C1orf35, C1orf52, C1orf53, C1orf54, C1orf56, C1orf74, C1orf94, C1QA, C1QBP, C1QL1

Factor: ZNF263 (zinc finger protein 263)
